Gene set: Ventral Hernia
Species: Homo sapiens
Database: Harmonizome dataset DisGeNET Gene-Phenotype Associations
Link: https://www.disgenet.org/browser/0/1/0/C0019326
Set type: phenotype
Association: gene-phenotype associations curated from genetic association studies
Measurement: genetic association by data aggregation from genome-wide association and other genetic association studies

Genes (12):
P4HB, COL1A1, AEBP1, TWIST2, POGZ, CHPT1, DHDDS, DUSP3, NHS, COL3A1, PKD1, NXN
